Organism: Homo sapiens
Source: Human Phenotype Ontology gene annotations

Genes with this phenotype in their diseases (5):
- KMT2D (lysine methyltransferase 2D): Kabuki syndrome 1 (OMIM:147920, 2/4)
- SIX1 (SIX homeobox 1): BOR syndrome (ORPHA:107, frequent)
- KDM6A (lysine demethylase 6A): Kabuki syndrome 1 (OMIM:147920, 2/4)
- SIX5 (SIX homeobox 5): BOR syndrome (ORPHA:107, frequent)
- EYA1 (EYA transcriptional coactivator and phosphatase 1): BOR syndrome (ORPHA:107, frequent)

Phenotype: Branchial sinus
A congenital branchial sinus is a remnant of the embryonic branchial arches and their intervening clefts and pouches that has failed to regress completely. Sinuses typically have their external orifice inferior to the ramus of the mandible. They may traverse the parotid gland, and run in close vicinity to the facial nerve in the external auditory canal.
Identifier: HP:0100272
Synonyms: Branchial cleft sinus
Parent terms: is a Branchial anomaly
